Organism: Bos taurus
Source: Gene Ontology annotations
Aspect: cellular component
Evidence codes: IEA electronic annotation

Genes annotated directly (1):
- CTNNBIP1 (catenin beta interacting protein 1): part of, IEA

GO term: beta-catenin-ICAT complex
Transcription factor complex that inhibits binding of Tcf to beta-catenin while preserving interaction of catenin with cadherin thus inhibiting transcription mediated by beta-catenin-Tcf complex.
Identifier: GO:1990711
Synonyms: CTNNB1-CTNNBIP1 complex
Parent terms: is a RNA polymerase II transcription repressor complex
